congenital myasthenic syndrome 20
Homo sapiens, GenCC gene-disease validity submissions

Identifier: MONDO:0014939

Genes (1):
- SLC5A7 (solute carrier family 5 member 7): strong (autosomal recessive, Ambry Genetics); strong (autosomal recessive, Genomics England PanelApp); strong (autosomal recessive, Labcorp Genetics (formerly Invitae)) PMID:15173594 PMID:27569547; strong (autosomal recessive, G2P) PMID:27569547
